# CG4282 (uncharacterized protein)

Organism: Drosophila melanogaster
Source: GTRD 18.06
Method: at least one ChIP-seq meta-cluster of the factor in the promoter, -1000 to +100 bp from the transcription start site

Bound genes (253):
CG6966, msn, DPCoAC, Gs2, muskelin, CG3420, CG42542, Keap1, RpL17, CG5180, CG1971, CG7099, RpL32, ninaG, CG15390, CHMP2B, Hsp83, PNPase, Tmem18, CG7601, CG10555, px, CG32176, Fsn, Z600,
Setd3, CG12935, AP-1sigma, CG3552, Nuak, dup, Coq4, Ufc1, Stt3A, snoRNA:Me28S-A982a, CG42699, brk, RpL7, CG31431, Rtnl1, PIG-F, CG5757, Ssl1, Dp, CG8320, EMC6, Shc, CG8079, CG1888, TRAM,
CG7841, Elp5, Kul, RpL23A, alien, Rev1, lncRNA:CR44810, lncRNA:CR44503, Phs, Smg5, Adk2, Gprk2, Sptz, Mkk4, CG18661, zf30C, Kah, slv, Vha16-5, RapGAP1, Rab5, CG3437, Ripalpha, Syx4, Agpat2,
Kpc1, RpS21, sut1, MAPk-Ak2, Rme-8, Ugalt, Tob, hpo, Rbsn-5, CG12643, RpL30, Fib, RpS27, Ent2, CG8187, CG8353, CG6550, dsd, Adck1, trsn, Pi3K21B, CG13896, CG3609, bves, CG15120,
FBgn0260441, Moe, Gmd, Hr96, prg, CG18549, snoRNA:Psi28S-1232, moody, PAPLA1, CG43293, eEF1gamma, CG32767, CG5715, crb, CG31174, snoRNA:Me28S-A774b, asRNA:CR44512, lncRNA:CR44895, CG9004, CG11857, CG11151, Mic26-27, GstE13, lncRNA:CR42794, Chro,
snoRNA:229, Tusp, CG8360, Vha36-1, CG6785, lncRNA:CR45643, RabGGTa, Brf, yps, CG1275, SCCRO3, chn, Trp1, mir-4981, sp3, Nup37, SLIRP2, mRpL41, dnc, dlp, CIA30, HmgZ, Lamtor5, Fbw5, CG10663,
wdb, Alg3, Axud1, Nacalpha, CR15345, sds22, Msp300, Uhg4, lncRNA:CR44222, CG3163, CG4049, Mad, CG4586, Hexo2, lncRNA:CR31840, CG3792, Mtap, CG3085, RluA-1, GluProRS, CG18622, D19B, DUBAI, RecQ5, RpL34b,
mRpS23, Ing5, CG8132, snoRNA:Me28S-G3255a, FBgn0026370, snoRNA:Psi28S-2949, nebu, Atat, Tgi, Ptpmeg2, CG12299, mRpL23, CenG1A, CG7737, snoRNA:Me28S-A774a, CG1607, CG8372, ph-p, TfIIA-S, Tcs5, Mnat9, snoRNA:Or-aca5, MFS10, Sans, CG7379,
magu, Naa40, tank, Mfe2, HSPC300, CG14965, sm, GatA, MED30, spi, CG8389, mrt, CG9147, CG42233, eIF6, Unr, Abp1, CG7943, asRNA:CR45928, CG31855, lace, CG43658, CG3253, Lk6, snoRNA:Me28S-A2113,
Pex11ab, CG13921, P5cr, mtSSB, Lon, CG33725, Fhos, CG5098, CG14100, Try29F, Trmt6, frc, Boot, RpL8, Atf3, goe, Pef, CG5916, CG1792, eIF2Bbeta, CG12194, CG3104, Sox14, CG14762, CG33792,
so, GlcAT-S, NK7.1
